RNA Polymerase I Transcription Termination
Homo sapiens, Harmonizome dataset Reactome Pathways 2024

Link: https://reactome.org/PathwayBrowser/#/R-HSA-73863
Set type: pathway
Association: protein-pathway associations from curated pathways
Measurement: association by literature curation

Genes (31):
POLR1A, POLR1E, POLR1C, POLR2F, CCNH, POLR1H, MNAT1, GTF2H1, GTF2H5, POLR2K, ERCC3, POLR2E, CDK7, TAF1D, GTF2H2, POLR1G, GTF2H3, ERCC2, TAF1C, TAF1A, UBTF, POLR1D, CAVIN1, GTF2H4, POLR2H,
TTF1, TBP, TAF1B, POLR2L, POLR1B, POLR1F
